Organism: Homo sapiens
Source: Harmonizome dataset HMDB Metabolites of Enzymes
Set type: metabolite
Association: protein-metabolite associations by manual literature curation
Measurement: association by literature curation

Genes (34):
LIPC, CEL, CPT1B, DGAT1, APOA1, PNPLA4, MOGAT3, MOGAT2, LIPF, PLB1, CES1, CPT2, CD36, PNPLA3, LIPG, PNLIP, APOA5, LIPA, APOA4, APOE, MGLL, APOC3, CPT1A, APOB, PNLIPRP1,
MTTP, P4HB, PNLIPRP2, CETP, LPL, LIPE, MOGAT1, DGAT2, SLC27A1

Set: TG(20:1(11Z)/22:6(4Z,7Z,10Z,13Z,16Z,19Z)/22:5(7Z,10Z,13Z,16Z,19Z))
Link: http://www.hmdb.ca/metabolites/HMDB50848
